Organism: Homo sapiens
Source: MSigDB 2026.2.Hs, GO biological process

Members (10):
- BCKDK (branched chain keto acid dehydrogenase kinase)
- PDK1 (pyruvate dehydrogenase kinase 1)
- PDK2 (pyruvate dehydrogenase kinase 2)
- PDK3 (pyruvate dehydrogenase kinase 3)
- PDK4 (pyruvate dehydrogenase kinase 4)
- PDP1 (pyruvate dehydrogenase phosphatase catalytic subunit 1)
- PDPR (pyruvate dehydrogenase phosphatase regulatory subunit)
- PGK1 (phosphoglycerate kinase 1)
- SIRT4 (sirtuin 4)
- TPK1 (thiamin pyrophosphokinase 1)

Gene set: GOBP_REGULATION_OF_ACYL_COA_BIOSYNTHETIC_PROCESS
regulation of acyl-CoA biosynthetic process
Exact source: GO:0050812
